negative regulation of apoptotic signaling pathway
Homo sapiens, miEAA, miRPathDB GO Biological process mature

microRNAs (37):
hsa-miR-744-5p, hsa-miR-181a-5p, hsa-miR-451a, hsa-miR-146a-5p, hsa-miR-138-5p, hsa-miR-92b-3p, hsa-miR-125b-5p, hsa-miR-34a-5p, hsa-miR-204-5p, hsa-miR-448, hsa-miR-153-3p, hsa-miR-125a-5p, hsa-miR-1-3p, hsa-miR-143-3p, hsa-miR-124-3p, hsa-miR-29c-3p, hsa-miR-29a-3p, hsa-miR-296-3p, hsa-miR-133b, hsa-miR-199a-5p, hsa-miR-96-5p, hsa-miR-133a-3p, hsa-miR-205-5p, hsa-miR-22-3p, hsa-miR-625-3p,
hsa-miR-126-3p, hsa-miR-376c-3p, hsa-miR-184, hsa-miR-148a-3p, hsa-miR-16-5p, hsa-miR-21-5p, hsa-miR-199a-3p, hsa-miR-128-3p, hsa-miR-26a-5p, hsa-miR-155-5p, hsa-miR-212-3p, hsa-miR-29b-3p
